gibberellin 20-oxidase activity
Arabidopsis thaliana, Gene Ontology annotations

Catalysis of the reaction: 2 2-oxoglutarate + gibberellin A12 (GA12) + H+ + 3 O2 = 3 CO2 + gibberellin A9 (GA9) + 2 H2O + 2 succinate. This reaction results in the oxidation of C-20 gibberellins to form the corresponding C-19 lactones, via a three-step oxidation at C-20 of the GA skeleton. Also converts GA53 to GA20. GA25 is also formed as a minor product.

Identifier: GO:0045544
Parent terms: is a 2-oxoglutarate-dependent dioxygenase activity
Aspect: molecular function
Evidence codes: IBA biological aspect of ancestor; IDA direct assay; IEA electronic annotation; TAS traceable author statement

Genes annotated directly (5):
- GA20OX1 (2-oxoglutarate (2OG) and Fe(II)-dependent oxygenase superfamily protein): enables, TAS PMID:10330476; TAS PMID:15923331; IDA PMID:7604047; IDA PMID:7630935; 2 more
- GA20OX2 (gibberellin 20 oxidase 2): enables, IDA PMID:7630935; IBA; IEA
- GA20OX3 (gibberellin 20-oxidase 3): enables, IDA PMID:7630935; IBA; IEA
- GA20OX4 (gibberellin 20-oxidase 4): enables, TAS PMID:18069939; IBA; IEA
- GA20OX5 (gibberellin 20-oxidase 5): enables, TAS PMID:18069939; IBA; IEA
